# structural constituent of nuclear pore

Organism: Gallus gallus
Source: Gene Ontology annotations
Aspect: molecular function
Evidence codes: IBA biological aspect of ancestor; IEA electronic annotation

The action of a molecule that contributes to the structural integrity of the nuclear pore complex, a protein-lined channel in the nuclear envelope that allows the transfer of macromolecules.

Genes annotated directly (3):
- NUP160 (nucleoporin 160): enables, IBA
- NUP85 (nucleoporin 85): enables, IBA
- POM121C (POM121 transmembrane nucleoporin C): enables, IBA

Genes annotated directly: enables, IEA; IBA (8):
- NUP107 (nucleoporin 107)
- NUP133 (nucleoporin 133)
- NUP155 (nucleoporin 155)
- NUP188 (nucleoporin 188)
- NUP35 (nucleoporin 35)
- NUP62CL (nucleoporin 62 C-terminal like)
- NUP93 (nucleoporin 93)
- NUP98 (nucleoporin 98)

Genes annotated directly: enables, IEA (5):
NUP58, NUTF2, NDC1, NUP88, A0A8V0ZNS2

Genes annotated directly: enables, IBA; IEA (4):
NUP153 NUP205 NUP214 TPR

Identifier: GO:0017056
Synonyms: nucleocytoplasmic transporter activity
Parent terms: is a structural molecule activity
